Gene list: increased pituitary adenoma incidence
Species: Mus musculus (genes given as human orthologs)
Database: Harmonizome dataset MPO Gene-Phenotype Associations
Description: greater than the expected number of benign neoplasms of the pituitary, occurring in a specific population in a given time period (Mammalian Phenotype Ontology, MP_0002041)
Link: http://www.informatics.jax.org/searches/Phat.cgi?id=MP:0002041
Set type: phenotype
Association: gene-phenotype associations from phenotyping studies of knockout mice
Measurement: association by various assays depending on phenotype

Genes (13):
AIP, CDKN1B, CDKN2C, DRD2, FOXO3, HELQ, MEN1, POMC, PRDM2, PRL, RB1, RINT1, THRB
